# negative regulation of BMP signaling pathway

Organism: Rattus norvegicus
Source: Gene Ontology annotations
Aspect: biological process
Evidence codes: IBA biological aspect of ancestor; IEA electronic annotation; ISO sequence orthology; ISS sequence or structural similarity

Any process that stops, prevents, or reduces the frequency, rate or extent of the BMP signaling pathway.

Genes annotated directly (18):
- Cer1 (cerberus 1, DAN family BMP antagonist): acts upstream of or within, ISO | involved in, IEA; ISO
- Chrd (chordin): acts upstream of or within, ISO | involved in, IBA; ISO
- Chrdl1 (chordin-like 1): acts upstream of or within, ISO | involved in, IBA; ISO
- Dlx1 (distal-less homeobox 1): involved in, ISS; ISO
- Fstl3 (follistatin like 3): acts upstream of or within, ISO | involved in, ISO
- Gpr155 (G protein-coupled receptor 155): involved in, IBA
- Grem1 (gremlin 1, DAN family BMP antagonist): acts upstream of or within, ISO | involved in, ISS; ISO
- Htra3 (HtrA serine peptidase 3): involved in, ISS; IEA; ISO
- Lrp2 (LDL receptor related protein 2): involved in, ISS; ISO
- Nbl1 (NBL1, DAN family BMP antagonist): acts upstream of or within, ISO | involved in, ISS; IEA; ISO
- Nog (noggin): acts upstream of or within, ISO | involved in, IEA; ISS; ISO
- Ski (Ski proto-oncogene): acts upstream of or within, ISO | involved in, IBA; IEA; ISO
- Skil (SKI-like proto-oncogene): involved in, IBA
- Skor1 (SKI family transcriptional corepressor 1): involved in, IBA; IEA; ISO
- Smad7 (SMAD family member 7): acts upstream of or within, ISO | involved in, ISO
- Smurf1 (SMAD specific E3 ubiquitin protein ligase 1): involved in, IBA; IEA; ISO
- Sostdc1 (sclerostin domain containing 1): acts upstream of or within, ISO | involved in, IBA; IEA; ISO
- Vwc2 (von Willebrand factor C domain containing 2): involved in, IBA; ISO

Genes annotated directly: acts upstream of or within, ISO (19):
Bmper, Tmprss6, Abl1, Htra1, Tob1, Pparg, Ctdspl2, Wnt5a, Twsg1, Sfrp1, Hjv, Fzd1, Ppm1a, Sfrp2, Dkk1, Tcf7l2, Crim1, Mir675, Nanog

Genes annotated directly: involved in, IEA; ISO (8):
Erfe, Fbn1, Grem2, Lemd3, Notch1, Smad6, Sorl1, Tnfaip6

Genes annotated directly: acts upstream of or within, ISO | involved in, IBA (6):
Bambi, Chrdl2, Skor2, Sost, Spart, Vwc2l

Genes annotated directly: involved in, ISO (11):
Mir20a, Tmem53, Mtmr4, Hipk2, Wnt1, Cav1, Mir26a1, Gdf3, Mir199a2, Mir195, Trim33

Genes annotated directly: acts upstream of, ISO (9):
- Mir100 (microRNA 100)
- Mir106a (microRNA 106a)
- Mir125b1 (microRNA 125b-1)
- Mir125b2 (microRNA 125b-2)
- Mir17 (microRNA 17)
- Mir210 (microRNA 210)
- Mir214 (microRNA 214)
- Mir93 (microRNA 93)
- Mir98 (microRNA 98)

Identifier: GO:0030514
Synonyms: down regulation of BMP signaling pathway; down-regulation of BMP signaling pathway; downregulation of BMP signaling pathway; negative regulation of BMP signalling pathway; negative regulation of bone morphogenetic protein signaling pathway; negative regulation of bone morphogenetic protein signalling pathway
Parent terms: is a regulation of BMP signaling pathway; is a negative regulation of transmembrane receptor protein serine/threonine kinase signaling pathway; is a negative regulation of cellular response to growth factor stimulus
Regulates: negatively regulates BMP signaling pathway
